Gene list: Ventricular familial preexcitation syndrome
Species: Homo sapiens
Database: Enrichr library Rare Diseases AutoRIF Gene Lists
Set type: genes associated with a disease
Resource: https://amp.pharm.mssm.edu/geneshot/

Genes (18):
ABO AKT1 BOLL CBS CCL13 CLC KCNQ1 LAMP2 MTOR MYH7 NAV1 NODAL PRKAG2 RHO SCD SCN5A TG UTS2R
